Gene list: hsa-miR-4798-5p
Species: Homo sapiens
Database: Enrichr library TargetScan microRNA 2017
Set type: predicted targets of a microRNA
Resource: http://www.targetscan.org/

Genes (289):
ABAT, ABCC5, ABCD3, ACTR3C, ADARB2, ADCY9, ADGRA1, ADGRE2, ADPRH, AGPS, AKAP13, ALG9, ANKS6, APRG1, APTX, ARFGAP3, ARHGEF37, ARHGEF6, ARIH1, ARK2C, ARSK, ATAD2B, ATG13, ATP7A, ATXN1,
BAGE2, BAGE3, BAGE4, BAGE5, BCAP29, BDH2, BFAR, BORCS8, BRD3, BTBD9, C16orf54, C19orf12, C1orf21, C3orf70, C4orf33, C4orf46, CACNG7, CALM1, CAMK2A, CAMK4, CAPN7, CBL, CBX5, CBX7, CCDC137,
CCDC141, CCDC93, CCPG1, CD2AP, CDC42SE2, CDIN1, CDS2, CECR2, CENPH, CEP126, CHML, CLHC1, CLIC6, COL11A1, CPSF6, CRAMP1, CRTAP, CT45A1, CT45A2, CT45A3, CT45A5, CT45A6, CTCF, CTSC, CTTNBP2NL,
CXCL12, CXCL6, CXCL9, CYB5B, DDB2, DERA, DIO2, DNA2, DNAAF9, DOCK9, DOK6, DTL, ELFN2, EMP2, EPB41L5, ESCO2, ESRRA, ETFRF1, ETV6, FAM107B, FAM199X, FAM218A, FAM91A1, FLVCR2, FMN2,
FREM1, FUT9, FZD5, GABPA, GATC, GCSAML, GDI2, GEMIN7, GLG1, GMNC, GOLGA3, GON7, GOPC, GPC4, GRIP1, H3-3B, HEXIM1, HMGB1, HOOK3, HSPBAP1, HTR2C, HUNK, ID1, IFT22, IFT54,
IL17RA, IL17RD, KALRN, KCNJ14, KCNJ2, KIAA0319, KIAA0408, KIAA1549, KIF1C, KLF12, KLF3, KLHL29, KRTAP24-1, LMBR1, LPCAT2, LRPAP1, LRPPRC, LRRC8C, MAFG, MAP3K2, MAP6, MAPKAPK5, MEDAG, MEGF11, METRNL,
MIB1, MIP, MOSMO, MSRA, MTCL3, MTX3, NAA38, NABP1, NEFL, NEK9, NELL2, NFATC4, NKTR, NKX2-8, NPEPPS, NR3C1, NSDHL, NUB1, NUP160, NUP98, NUS1, OLFM1, ONECUT2, OR10H1, PANX2,
PARM1, PARP8, PAX3, PBX2, PCDH15, PDE1A, PDK3, PEDS1-UBE2V1, PER2, PGBD4, PHLDB3, PLAC8, PLCD4, PLD5, PLPP6, PLXNA1, PMEPA1, POU4F2, PPARGC1B, PRH2, PRKCA, PTPN9, PTPRF, RAB3GAP2, RAB3IP,
RAP2C, RBBP4, RBBP9, RBFOX2, RCC2, RHOBTB3, RIMBP2, RIMS1, RNF214, RPL22, RPS6KA3, RRP36, RUFY3, RUNX2, SAMD12, SEPTIN6, SERBP1, SERPINA1, SET, SETD5, SF3B3, SH2D7, SH3KBP1, SHQ1, SLC11A2,
SLC13A5, SLC16A14, SLC1A3, SLC23A1, SLC2A13, SLC36A1, SLC45A2, SLC47A1, SLC4A4, SLCO3A1, SMAD2, SMC1A, SNX25, SOBP, SOD3, SP100, ST6GAL2, STPG1, SYT7, TANC2, TCP10L, TDRD1, TENM1, THAP6, TLR9,
TM9SF3, TMBIM1, TMC2, TMEM164, TMEM181, TNFAIP2, TPD52, TRIM31, TRMT6, TSLIG3A, TTPAL, UBE2Q2, UBE2V1, UBN2, USP14, UVSSA, VAMP3, VENTX, VEZF1, VPS41, WBP1L, WDFY2, WDR36, WDR7, WWTR1,
XKRY, XKRYP7, ZDHHC23, ZDHHC3, ZEB2, ZFX, ZNF234, ZNF468, ZNF490, ZNF609, ZNF616, ZNF652, ZNF716, ZNF780B
